Organism: Dictyostelium discoideum
Source: Gene Ontology annotations
Aspect: molecular function
Evidence codes: IEA electronic annotation

Genes annotated directly (1):
- fadB (delta 5 fatty acid desaturase): enables, IEA

GO term: acyl-lipid (8-3)-desaturase activity
Catalysis of the reaction: an (8Z,11Z,14Z)-icosatrienoyl-containing glycerolipid + 2 Fe(II)-[cytochrome b5] + 2 H+ + O2 = (5Z,8Z,11Z,14Z)-eicosatetraenoyl-containing glycerolipid + 2 Fe(III)-[cytochrome b5] + 2 H2O. Also converts an (8Z,11Z,14Z,17Z)-eicosatetraenoyl-containing glycerolipid into a (5Z,8Z,11Z,14Z,17Z)-eicosapentaenoyl-containing glycerolipid.
Identifier: GO:0102866
Synonyms: Delta(5)-fatty-acid desaturase activity
Parent terms: is a oxidoreductase activity, acting on paired donors, with oxidation of a pair of donors resulting in the reduction of molecular oxygen to two molecules of water
